Organism: Homo sapiens
Source: miEAA, NPInter precursor

microRNAs (2):
hsa-mir-137, hsa-mir-122

microRNA set: CTD-2622I13.3
